Organism: Homo sapiens
Source: miEAA, miRWalk GO mature

microRNAs (121):
- hsa-let-7a-5p
- hsa-let-7b-5p
- hsa-let-7c
- hsa-let-7c-5p
- hsa-let-7d-5p
- hsa-let-7e-5p
- hsa-let-7f-5p
- hsa-let-7g-5p
- hsa-miR-1-3p
- hsa-miR-100-5p
- hsa-miR-101-3p
- hsa-miR-106a-5p
- hsa-miR-106b-5p
- hsa-miR-107
- hsa-miR-10a-5p
- hsa-miR-1180-3p
- hsa-miR-122-5p
- hsa-miR-1226-3p
- hsa-miR-1229-3p
- hsa-miR-124-3p
- hsa-miR-125a-5p
- hsa-miR-125b-5p
- hsa-miR-126-3p
- hsa-miR-128-3p
- hsa-miR-130b-3p
- hsa-miR-133a-3p
- hsa-miR-133b
- hsa-miR-134-5p
- hsa-miR-135a-5p
- hsa-miR-140-5p
- hsa-miR-145-5p
- hsa-miR-146a-5p
- hsa-miR-147a
- hsa-miR-148a-3p
- hsa-miR-150-5p
- hsa-miR-152-3p
- hsa-miR-155-5p
- hsa-miR-15a-5p
- hsa-miR-15b-5p
- hsa-miR-16-5p
- hsa-miR-17-5p
- hsa-miR-181a-5p
- hsa-miR-181b-5p
- hsa-miR-183-5p
- hsa-miR-186-5p
- hsa-miR-18a-5p
- hsa-miR-195-5p
- hsa-miR-199a-5p
- hsa-miR-19a-3p
- hsa-miR-19b-1-5p
- hsa-miR-19b-3p
- hsa-miR-200a-3p
- hsa-miR-200b-3p
- hsa-miR-200c-3p
- hsa-miR-202-3p
- hsa-miR-203a-3p
- hsa-miR-204-5p
- hsa-miR-205-5p
- hsa-miR-20a-5p
- hsa-miR-20b-5p
- hsa-miR-21-5p
- hsa-miR-214-3p
- hsa-miR-217-5p
- hsa-miR-22-3p
- hsa-miR-221-3p
- hsa-miR-223-3p
- hsa-miR-24-3p
- hsa-miR-26a-5p
- hsa-miR-26b-5p
- hsa-miR-296-3p
- hsa-miR-29a-3p
- hsa-miR-29b-3p
- hsa-miR-29c-3p
- hsa-miR-302b-3p
- hsa-miR-302d-3p
- hsa-miR-30a-5p
- hsa-mir-31
- hsa-miR-31-5p
- hsa-miR-320a-3p
- hsa-miR-320b
- hsa-miR-324-5p
- hsa-miR-326
- hsa-miR-330-3p
- hsa-miR-331-3p
- hsa-miR-335-5p
- hsa-miR-338-3p
- hsa-miR-33a-5p
- hsa-miR-34a-5p
- hsa-miR-34b-3p
- hsa-miR-34b-5p
- hsa-miR-34c-5p
- hsa-miR-361-5p
- hsa-miR-372-3p
- hsa-miR-373-3p
- hsa-miR-374b-5p
- hsa-miR-378a-3p
- hsa-miR-383-5p
- hsa-miR-409-3p
- hsa-miR-423-5p
- hsa-miR-424-5p
- hsa-miR-429
- hsa-miR-449c-5p
- hsa-miR-451a
- hsa-miR-455-3p
- hsa-miR-484
- hsa-miR-503-5p
- hsa-miR-504-5p
- hsa-miR-520g-3p
- hsa-miR-520h
- hsa-miR-532-3p
- hsa-miR-590-5p
- hsa-miR-615-3p
- hsa-miR-628-3p
- hsa-miR-7-5p
- hsa-miR-744-5p
- hsa-miR-9-5p
- hsa-miR-92a-3p
- hsa-miR-93-5p
- hsa-miR-940
- hsa-miR-96-5p
- hsa-miR-98-5p

microRNA set: GO0002053 positive regulation of mesenchymal cell proliferation
